# MP:0005445 abnormal neurotransmitter secretion

Organism: Mus musculus
Source: Enrichr library MGI Mammalian Phenotype 2017
Set type: genes associated with a phenotype

Genes (14):
Entpd1, Gdnf, Mapk9, Nrtn, Rab3gap1, Ret, Slc18a2, Slc6a1, Slc6a3, Stxbp1, Syn1, Syt1, Syt2, Usp14
